# PMC6151027-12864 2018 5080 MOESM3 ESM.xlsx-E16 Vs D3 1784 AR-DEGS-Symbol AR

Organism: Homo sapiens
Source: Enrichr library Rummagene transcription factors
Set type: gene sets mined from supplementary tables of open-access papers
Resource: https://rummagene.com/

Genes (1815):
PDHX, MYL4, MSI2, DUS1L, DGUOK, FER1L6, KMO, COLEC11, AGMAT, EDEM2, BPNT1, SEL1L3, IMMP2L, UTRN, PRNP, FGF12, MKI67, LIPA, ETFDH, LYVE1, CABIN1, LDLRAD4, AMT, GNG10, ELOVL1,
WAC, ADAMTS9, SEC61A2, PA2G4, ASCL1, FABP5P3, LYRM4, USP32, LRRC39, FCHSD2, RAB39B, CDV3, CHN1, ZNF410, SUMF2, RELL1, IGFBP1, FITM2, MXRA8, STK4, TUT7, DHCR24, SKA3, SMARCD3, NPC1,
GPX7, SDF2L1, ALKAL2, CDON, TFPI, EFTUD2, TAB3, NIPAL4, FABP1, DCX, CYTH3, ARF6, NSUN3, IL1RAP, CCDC80, ALAS1, SOCS3, DCK, ID2, MASP2, GNPNAT1, OGFOD3, AGPAT2, FBN2, GREB1L,
KLF6, MSRA, LCAT, B4GALT5, FGFRL1, SLITRK6, ERCC6L, GULP1, TSPO2, CD55, MCF2L, JAKMIP2, PTH1R, IMP4, PHACTR2, MPP1, CLIP1, BMP6, DECR1, AHSA1, TPX2, CHCHD5, NCEH1, PTPN11, DIPK1A,
IGSF10, LMO2, RNF166, KXD1, ANK2, FGFR3, NUDT1, PSEN1, MAP2K2, PAPSS2, CYP2U1, ALDH9A1, TALDO1, PNISR, SEC61B, KRT19, SMPDL3A, SCD, PSAP, CA10, HGSNAT, SMC4, TBL1X, BET1L, ADHFE1,
SYDE2, SLC25A30, RAPGEF1, HEXB, RUFY2, TMPRSS6, ALDH1A3, GPX3, MYCT1, MPST, SMIM5, SELENOS, ORMDL1, COX18, PPP2R3A, EAF2, NOP14, ASB5, GBA2, MOCS1, SEMA5A, CA13, BCL2A1, PGRMC1, IDO2,
HSPA8, FAM107B, CPED1, CA9, DSE, MECOM, ADD3, HSPH1, GALNT7, PISD, SLC51B, JMJD7, CHST10, YTHDC1, SEMA6D, PRELID3A, NHP2, TCP11L2, HEMK1, ALOX5, GPAT4, ZHX1, UBP1, HYOU1, HADHA,
C5, FSD1L, CMPK1, TEX264, PRELID1, TMEM42, GAS2, SGTB, PRMT3, TMEM62, NEDD4, TJP1, PRRC2C, PAH, PCYOX1, GIPC2, TMEM53, MSRB3, C1QTNF7, TRIM14, MACROH2A2, OSBPL10, MARCKS, MAP3K4, DERL2,
HSP90AA1, OXNAD1, TRAF7, SEMA6A, CAMK2N1, ESR2, GSTT1, ACTR6, CD74, CCT4, IRF1, EPB41, ABCF2, NDUFS1, TRAPPC10, NMRK1, HPX, ZCCHC2, CPPED1, WNT11, IFI27L1, PXMP4, NCALD, DCPH1, KYNU,
NIPAL3, SLC2A1, ABCC3, NCOA2, PKP2, YME1L1, NOS2, ZC3H11A, PAICS, COL18A1, CTH, IPO8, PRKAG2, ADD1, SLC7A2, KRTAP10-3, EHBP1, PLEKHA7, AP2A2, GSN, TRNT1, CYFIP2, CYP4V2, RHOF, AURKA,
SPATS2L, AGAP3, PCMTD1, DAB1, NDUFA9, IRS4, AADACL2, DHCR7, NUSAP1, SRI, TMEM135, AGPAT3, MANBA, MOGAT1, CHURC1-FNTB, CENPK, PGM1, ABRACL, FDPS, ABCC9, DKK3, KPNB1, SLC2A14, FBLN1, BRF1,
NSMCE2, PHKG1, NID1, CMBL, PDK1, GAB4, SPARC, LYPLAL1, RACGAP1, RPRD1A, TSPAN12, NRG2, PLK2, RBM5, ZFAND3, MXD4, BSG, KCTD14, LSS, HHIP, TTC3, LPIN1, DUSP22, CCDC178, IDH3B,
B2M, DDX50, ASPSCR1, EPN2, CD48, NAE1, ACSS3, HIP1R, CENPL, RAB40A, NUBPL, ACAD11, TWIST2, HSD3B7, JAM2, LDHB, VAV3, NUDCD2, XPO4, SLC44A1, MOG, MLIP, MGARP, ZC3H11B, RBM19,
ST6GALNAC2, TK1, CES1, RIN2, IGF2BP2, SNU13, UBALD1, APIP, BECN1, TOMM34, RBPMS, HMOX1, PROM1, VPS16, AQP11, SYT11, SLC16A1, NTRK2, RAP1GDS1, STEAP4, GPAM, PPA1, CYP27A1, SYPL1, G6PC2,
GLTP, PCTP, CA5A, OAT, TBC1D8B, SLC27A4, SLC30A5, CEP192, BTG2, YPEL2, SELENOP, RFK, HLCS, RERG, HSD3B1, PTPN21, GART, MYO5A, PRKCE, AP3S1, SLC25A21, ME1, SMPD4, RASGRP3, STARD4,
TRPM1, PTPN3, RAB27A, ENPP2, RPA2, METAP1, CYP4B1, NUFIP2, CD9, EEF1AKMT2, FBXO22, LGALS2, AQP1, PDCD4, G0S2, AIFM2, SGK1, CIRBP, RBMS3, COL6A2, BRIX1, TMEM41B, GJA1, IFIH1, HPS5,
F11, CMTM7, CAMKK2, YPEL1, CPB2, TXNDC9, ADGRF5, DNAJA4, LIPC, EVI5, IDH1, DDX47, BRD1, LPL, URI1, CP, TEK, MCM4, KIF24, WWOX, CDH5, BCL6, UCHL1, LAMB3, ABCB9,
TPRA1, SNAP91, HNMT, FN3K, ATP1A1, TINAG, AQP3, NCKAP5, GIMD1, CRISPLD1, IGFBP2, OTUD6B, TP53RK, DUT, GTF2IRD1, SRGAP1, TRIP13, GUCY1A1, CHCHD4, COL11A1, ECHS1, PDGFRL, ACAT1, PANK3, NIPSNAP1,
KNL1, SOX5, ELOVL7, GPRC5C, PROS1, PRELID3B, CAPRIN2, AMY1A, RPP25L, SLC4A7, KLHL25, ZNG1A, MMP1, CDCA7L, PTDSS1, SRM, DGKZ, MLH1, DPY30, CREBL2, ABCG8, PKD2, SLC4A1, WDR77, ASB13,
SACM1L, S100Z, ACLY, AADAT, KRTAP10-6, STON1, DUSP8, LECT2, RBX1, EEPD1, MTTP, FA2H, ABCC4, LUM, S100A10, VMP1, FGFR1OP2, VSTM4, GHR, SLC9A6, LRBA, SAMD11, NELFA, ANKRD50, TIPARP,
CYP1A2, C8G, COA7, SH3PXD2A, IGFALS, PAK6, SOX7, KLF10, FMNL2, GDPD5, HIGD1A, GRB10, CACHD1, ARFGAP1, PPFIBP2, PPDPF, TNFRSF21, KMT2C, ODC1, RRN3, FGGY, PLXNA4, UCK2, EME1, SLC6A4,
MND1, REEP3, SNRPA1, THAP12, DRAM2, DIS3L, SPRTN, RFC3, HOXA3, WDR36, RAD18, GCNT7, RIOK2, STC2, DBT, VPS33B, TMEM183BP, BAG3, SUCO, STEAP3, AMDHD2, PIGC, RBMS1, FAM20B, ADA,
ENTREP1, MPPE1, FAM149A, GLIPR2, COL3A1, CHODL, COX16, CDC42BPA, FDFT1, HAO2, MED13, ZBTB16, CALN1, EHHADH, SLC2A12, LPIN2, ELP2, BMP10, TSLIG3A, GATD1, CPSF4, ABHD17C, BHLHE41, SOX8, HSPA13,
GCDH, KRTAP10-4, CEP55, PALMD, UBXN2B, RAD9B, TIMM22, VIRMA, ATP7B, BPNT2, ZZEF1, HERPUD1, SEC61A1, EPB41L5, HKDC1, KRTAP10-9, LRRFIP2, IL15, ZFAND4, WDR1, LRRC8B, RAPGEF6, EYA3, MTX2, SNX20,
NEU2, USP6, SH3KBP1, L3HYPDH, SLC25A29, KRTAP10-2, DYNLRB2, DGKQ, DTNA, SUN1, HMGCS1, COLEC10, OGN, HYAL1, UGP2, STAB2, TTC27, GALNS, DCLRE1A, FNTB, ZNF521, MAN1B1, F7, TENT5A, OLA1,
FRY, OSGIN1, AMY2A, ACMSD, LSM3, NID2, PECAM1, ORAI1, FGF19, MVD, DDX5, NR1H4, SGPP2, AK4, KLF13, CCN1, GSTZ1, ATN1, MTCL1, GFM2, EIF6, FLI1, BLMH, ADAM28, MPPED1,
BAK1, HSBP1L1, GATA1, JUN, SERTAD2, PTPRR, LAPTM4B, MAB21L2, SHF, AACS, FABP5, ABI3BP, NUDT4, KDSR, IL18, ARHGAP11A, ULK2, CENPW, FKTN, VCPIP1, SCARB2, SYCP1, UPP2, SARDH, EXPH5,
F2RL1, SPI1, PSMD7, EXTL3, HAUS6, CTNNA2, COL1A2, ATAD2, SHISA2, MCCC1, LDLR, FGFR2, DNAJB9, PLEKHA3, THEM4, CPOX, MAP3K5, PPP4R2, ST3GAL6, TAP2, WWP1, ARRDC4, CDKN2A, PLA1A, DIO2,
CROT, ORM1, ACTR2, UFM1, RBM15B, HSPA12A, CISH, UNKL, WDFY2, IDH2, SPOPL, TESC, RHAG, LY6E, LIPG, MID1, POU2F1, AHNAK2, LSM4, SOX9, ALCAM, NOP16, RAB33B, MAP1LC3B2, POMP,
RAB40B, GATA4, LYSMD4, NIPSNAP2, ELOVL5, GFRA3, NSUN2, CDKL5, PLPP3, PPM1A, CASP8, HTATIP2, AMD1, DUSP14, RNGTT, CD99, NIPSNAP3B, CGNL1, NIT2, DNAAF4, EHD3, ETNPPL, SLC10A7, FN1, DCAF4,
RPS12, YWHAH, GARNL3, VEZT, SMYD2, AMY1B, BMP5, WDFY3, SLC7A6, CRHBP, EIF5B, IMPDH2, DIAPH3, TM4SF4, SLC35F2, PRKY, DIDO1, CAT, SOCS2, HSP90AA4P, SAR1B, DNM3, AFMID, GSTO1, INPP4A,
CENPH, FMO4, SEC31B, DNAJC12, TGFB3, CHIA, F2, IQGAP2, ADIPOR2, HSD17B7, HADHB, PTCH1, RASGRF2, GLDC, HPS3, ANTXR1, PRDX6, SDAD1, USP44, LDB3, ARFIP1, PNRC2, HYKK, ANKH, TBC1D8,
NUDT15, SMIM8, HAUS1, PLXNB2, KDR, DUS2, MEP1B, SH3BGRL3, TMEM229B, FICD, ACBD7, ATG13, GSTA1, PGP, SLCO1B1, ABLIM1, TNFRSF11A, DTL, TADA2A, GPR180, GNPAT, RAB1A, TST, STKLD1, PTGER4,
AP1M1, ECPAS, TRIB2, TSPAN8, SPON2, TCTN2, HPGDS, COPS3, GNG4, EGFL7, VNN1, SUPT3H, NOL10, FECH, CNPPD1, PSPH, FAT1, EEF2K, ITGB5, PECR, IFI27L2, RAD51, BHLHE40, ITIH2, PEX10,
RHOQ, NSMCE3, LRRFIP1, RPL18A, ACACA, TSPAN33, KRTAP10-12, PCBP2, NOLC1, COL5A2, COCH, UNC5C, UHRF1, IFI27, TET2, BPGM, STK17B, CDH2, PACRG, PPP4R3B, CCT6A, SH3TC1, RFTN2, PCNA, RWDD3,
ATP23, EDNRA, ITIH3, PRR11, GCLM, DBF4, PIK3IP1, PPARD, ZFAND2A, LGALSL, USP45, AMIGO2, RCL1, KRTAP10-8, STARD5, MRPL14, OPTN, CBR1, FAF1, AKAP12, VPS26B, SLC16A12, ABTB1, TBC1D9, AXIN2,
CPQ, ANGEL2, ABCB11, HMOX2, CNP, MASP1, SEMA3D, NOVA1, RGN, ATG12, PTGDS, WBP4, NMI, RESF1, EMC8, PPAT, DCAF6, CYP7A1, KIF5B, DLC1, ZYG11B, DHODH, TRIM2, FANCG, ELOVL2,
RTN4, SLC2A3, KHDRBS3, CENPN, ABCD2, LHX2, RNF19A, RPF1, OSBPL5, KLF11, CTSV, MCM2, RASD1, AGPAT4, BUB1, NAPEPLD, MTIF2, LOX, TTLL2, NUP42, LSM1, LEAP2, ORAI2, TTYH3, WAPL,
QKI, CLDN5, MTRR, PHF20L1, ESCO2, OLFM1, ABCB1, PTN, THBS4, PKIA, TBL1Y, ABCD3, URB2, FKBP5, SLC33A1, HIC2, SETD6, PER3, AASS, PSAT1, TRIP11, RIOK3, ETFRF1, TMEM200A, LDB2,
FKBP10, NKRF, POLDIP2, CENPC, FADS2, ACOT8, CDC42SE2, PHLDB2, JARID2, MAPK6, BCHE, TSPAN13, CENPQ, RET, ZNFX1, E2F1, SFRP2, SHROOM3, PLAC9, ERG, EPHX2, ROR1, COL14A1, DPP4, GGACT,
TERF1, SERPINF2, EPHX1, GOLGA3, CDO1, TSEN2, SFRP1, BLVRA, FADS1, MEAK7, SELENOI, GALNT18, TMEM26, OTUD3, CRHR2, DIO3, PIK3AP1, PLCXD1, DEPTOR, TMCC2, GBE1, PCBD1, INSIG1, RASSF8, NRSN1,
ANXA5, FAM161B, DISP1, HSP90AB3P, PIP5K1B, LRP1, SH3BP5, RAMP2, EPHA3, FBXO32, PPM1K, MCF2, NEK2, GDA, ESCO1, CAMK2G, FGD3, KIZ, B4GALT6, KRTAP10-1, FAM177A1, IDS, LONRF3, NDUFS4, NBN,
TTC39B, CENPU, TECR, CFI, ANAPC5, NSDHL, FBP2, COBLL1, TMEM248, IFNLR1, CCNI, SLC12A2, CHORDC1, CORO2A, NUP35, CAST, SRGAP2, LRRC17, FXYD6P3, SOX17, SGCE, DPY19L3, EOGT, SORBS1, DDAH1,
ZNG1C, NSMCE4A, ACOT13, TOR1A, ACY1, ARHGEF1, EREG, EPB42, DNMT3B, AMY2B, PRC1, LGI1, DENND4A, NCAPH, MT3, SMCO4, ORC5, SMARCA1, NCAPG, SLC25A32, ANKRD9, MLEC, ZNG1E, NR1I3, COQ10B,
DOCK9, ITGBL1, NOM1, MSMO1, NR0B1, RHOBTB1, PRKX, LPCAT3, RSPO3, ABCC6, MMADHC, RNF128, DDX24, KDELR3, CPT1A, PARP14, ST8SIA5, TPM1, NIPSNAP3A, GHITM, EPCAM, TFCP2L1, DOCK7, PEMT, MDK,
ANG, GADD45B, LAD1, AP1S3, DCAF12, ANO1, PLIN2, HMGCL, BRI3BP, RNF144A, HSD3B2, TMCC1, HPCAL1, KLF9, GRIP2, PSEN2, MTURN, SOX18, CREBRF, TTYH2, ELOVL6, USP42, TERB1, CHMP4C, RAB8A,
SLC30A10, ENPP3, TMEM37, PSME3, GSTA3, WLS, NPC2, GPT2, KRTAP10-11, DUSP23, MEF2A, TXNL1, SNX7, TBC1D30, MCCC2, PLN, EGFR, TNFAIP1, WIPF1, METTL23, NUBP2, CYP1B1, GSTA5, TMEM204, DMGDH,
EIF1AX, HMGCR, SLC1A4, ELL2, ASB9, PNPLA3, C1QA, SCG5, KRTAP10-5, GATA5, SGCD, TAF1B, DAB2, SNX10, SMARCA5, SLC51A, TOGARAM1, SLC16A2, COMTD1, MFAP2, NEO1, COMT, CEP170, NAMPT, GGT5,
CDHR2, TGFBR3, OLFM3, CMTM4, UBXN2A, NAV2, KLF3, ZEB2, CXCL12, CLDN1, PANK1, PSMD3, PPP1R3B, SALL1, ACSL5, KAT2B, PDE5A, ERGIC1, CPN1, APOB, HGF, FBXL4, SARM1, ORM2, HEATR1,
ZNG1B, SMC5, SNAI1, MAPDA, CADPS2, CNDP1, HSD17B12, TC2N, PGM2, SYNGR2, USP4, BNIP3, GNPTAB, ENPEP, RPS14, AKR1A1, KLHL2, ASPH, STRIP2, RIOK1, PAQR7, SLCO1B3, PLA2G12A, CDK6, TNK2,
PITPNB, ACAT2, APOA4, NARF, ATP2B2, SLC20A2, DUSP5, BNIP3L, DRC7, NAT10, SVIL, MTHFR, GPX8, AK1, F13B, ABCA3, BCCIP, CRYBG3, DCDC2, IRAK4, CCDC82, WASHC3, HAT1, FASN, SMS,
ITFG1, NEDD9, TMED7, BTBD6, RUNX1T1, LRRC59, KIAA1217, PREX2, TNRC18, MYBL1, DNAJC25-GNG10, JMJD6, LMBRD2, HACD2, ITPKA, SAMD4A, FABP7, XDH, GSTK1, GSTA2, MGP, NDRG1, LZTS3, TMEM183A, NREP,
RMDN2, RBKS, NEIL3, RCHY1, BORCS6, LIMD2, HIPK2, NAAA, ABCC8, PRRG1, RORA, PUS1, CDC37L1, GRAMD1B, IL20RA, TBC1D4, BARD1, GRB2, DPH1, BCL2L1, UBE2H, MDFIC, RIF1, SLC47A1, KRTAP10-10,
MYH15, POR, E2F7, IKBIP, PIP4P2, C1QC, COX8A, FAM110B, FAM20A, MRPL27, ICE1, VSNL1, LNPK, CCT5, CISD3, DTNB, ADAMTS17, SIRT1, ETV1, ARNT2, SLC22A5, PHACTR4, RYBP, RARB, SHROOM2,
NUB1, NGEF, MYO1C, MELTF, STAU2, MBL2, RELCH, TSR1, DCAF10, EML4, TNIK, RHEB, CXADR, TNFRSF1B, PPARGC1A, TIPIN, ELF3, NIM1K, PIGK, BMS1, MCEE, SLC25A39, ARG2, ATP1B3, NDUFAF8,
ALDH1A1, TBC1D19, SLC2A5, CDPF1, FZD9, CTSD, ETNK2, SREBF2, AARS1, PROC, CRIP2, PAFAH2, IRF6, DCN, NTSR1, IVD, ENPP6, LOXL1, ADAM12, CITED4, APOO, LYN, XPNPEP2, DNAJC10, UBAC1,
LAMC1, CAMK4, TCIRG1, ST3GAL5, STAU1, SLC7A5, HVCN1, DNAJC25, GRIA4, TRANK1, PPARG, HELLS, TPPP, GCLC, FRK, GEM, MRAP, AGPAT5, GLUL, FZD5, KIAA1210, TMEM35B, BRINP1, KMT2E, DNA2,
GAB2, ABCF2-H2BK1, TLCD1, DYNC2LI1, UBE3A, CALCRL, FUT8, POSTN, RRN3P2, WDR75, DNAJC2, H2AZ1, C1S, ABCA8, DYNC1I1, DNAJA1, ADRA1B, EFNB1, NLK, UGT2A1, NOX3, POLG2, KLHDC1, SLC47A2, RCSD1,
CREM, NDC1, RDH12, SECISBP2L, PEX1, PSMA7, BST1, PABIR2, GGPS1, CCDC57, SLCO2B1, PFKL, SLC9A7, HDAC10, FUCA2, ACSL3, CYB5R2, CDH11, PDHB, NHLRC3, NAA15, MMP2, PNRC1, ITGB2, HMGN3,
ACSBG2, ORC6, ZC3H15, LIMK1, FSTL1, MTUS1, ANGPTL4, FREM1, KNSTRN, NEMP2, VPS13D, PXDN, VWF, EIF2AK2, VIM, SYBU, TGIF1, RMI1, ECHDC2, CENPI, CHID1, YIPF5, P2RY1, ARHGAP25, HSPD1,
FBXL3, NDE1, SERPINA3, ABAT, SLC2A10, COL24A1, BRCA1, CLOCK, TLNRD1, FBXL5, NEBL, FZD3, PXDC1, RHOB, ASS1, BUB1B-PAK6, GNB1L, CCBE1, ITIH5, BEND4, COLEC12, ORC1, CDKN3, MIS12, SCCPDH,
CTSO, NPR3, SMPD3, PDGFRA, QSOX2, HSPA4L, MAP4K4, SLC52A3, GALNT11, CDC123, CTSL, RPL22L1, RRBP1, FAM53A, FAAP24, SLC71A1, RP2, ATP2A2, NAV3, ZDHHC2, ZNF462, GPLD1, C6, ZDHHC21, GRIA3,
CEP85L, HNRNPDL, DRG1, TMEM130, HAGH, ACTR3B, LONRF2, RIPOR3, AIMP2, CCM2, UTP15, AMY1C, FBXL20, ANXA13, KDM4B, SLC25A36, USP14, ARHGAP15, TBPL1, KIAA0930, CTPS1, HECW1, DPH5, FNDC3A, EIF1AY,
PXYLP1, AZIN1, FYN, SLC44A3, SEC61G, HOOK1, REV3L, HARBI1, ROBO2, SYNE2, AK3, ATP13A3, EI24, MPC1, COL1A1, EMC3, CAD, RAD1, KIAA0319L, CTNND2, PROZ, VDAC1, LAMP2, SLCO1B7, PPARA,
ARL9, BAIAP2L1, NANS, SEBOX, DCAF4L1, CAPSL, IQCB1, CCDC50, DNAJB11, LRP2BP, LYAR, NCAM1, IFT80, RANGAP1, NUP50, AP3S2, CCDC66, NADK2, SIRT5, FILIP1L, NUP210, BCKDHB, SQLE, TRPM7, HSP90AB1,
KCNJ8, SLC40A1, SULT1B1, BIRC8, F5, HDX, NAIF1, PID1, LLPH, SSNA1, USP2, WBP2, UBE3D, DRAM1, SDC2, MAP1LC3B, GATM, SLCO1A2, DCUN1D4, MCUB, VASN, RAB40AL, FXYD6, MAP7D2, SLC13A3,
THPO, MAPRE2, CLDN2, GDF2, CEP78, MFN1, E2F8, UGT1A1, AK2, DZIP1, TNFSF10, CDKN2B, SMIM3, SRSF5, ATL2, DNAAF5, TXNDC5, RELN, CEPT1, SCAP, NLE1, DOCK8, PROX1, SLC37A4, SHANK2,
MYCN, CYP2R1, FBLN2, CA2, PLEKHG1, SERPINF1, ARHGEF10, FBRSL1, NEK3, TMEM243, NPTX2, TTK, TTLL5, TMED7-TICAM2, OGT, TCF21, RB1, LAMB1, GNG13, STON1-GTF2A1L, LPAR4, AKIP1, DAPP1, PDK4, FUCA1,
AK4P3, DCAF4L2, CES1P1, SH3YL1, NKAIN4, JAK1, CCND2, TCEA2, FDXR, SPDYA, SPRED2, SLC25A22, BORA, ABHD5, NME4, SIKE1, SRPRA, ATP11B, ESRRG, CCNF, CD34, CEP43, CD151, ARHGEF3, EPS15,
CC2D2A, MAN2A1, RANBP10, SCG3, HGFAC, GPAT3, SLC38A4, ZMYND11, ACOT9, SNCAIP, SEC11C, SETD7, GPRC5A, MGST3, PSMD1, ITPR3, COL5A1, LPAR6, LHFPL6, FHIT, DDC, LSM8, SAMHD1, LUC7L3, RRM2,
NABP1, PEX6, MMACHC, BAZ1A, HAAO, HDAC4, SLC35B2, BACE2, ANAPC13, LETM2, UBE2K, TUBB1, MARCKSL1, PUS7, DHTKD1, NRXN1, UPRT, CENPE, RMI2, SGK2, DYNC1LI1, NAALADL2, MT4, DTYMK, CD81,
TOP3A, NUP54, PYCR2, ZNF217, MBD4, SOD3, LGALS8, PTGR2, RIPOR2, PDHA1, TNIP2, RHOJ, PCYT2, CA8, ACKR3, AGA, SHPK, CA4, FZD2, VKORC1L1, IL13RA1, PTGES3L, XIAP, ZNG1F, TTC13,
MFSD2A, MIB2, DHRS3, IRF8, MYD88, KIF23, PIM3, MOB4, ST3GAL1, TYW5, SLC38A2, SHROOM1, CDCA3, SGO1, RASA1

Study: PMC6151027
